# medial ganglionic eminence

Organism: Homo sapiens
Source: Harmonizome dataset Allen Brain Atlas Prenatal Human Brain Tissue Gene Expression Profiles
Set type: tissue
Association: gene-tissue associations by differential expression of gene across tissues
Measurement: gene expression by microarray

A distinct elevation of a transient proliferating cell mass of the fetal subventricular zone; this mass contributes most of its cells to the neocortex; however, hippocampal neurons, thalamus, septum and olfactory bulb neurons are also partly derived from the MGE. (Uber Anatomy Ontology, UBERON_0004024)

High expression (1640):
SEPHS1P4, KNSTRN, SACK1D, TMPO, MYBL2, DDX39A, KIF20A, HJURP, FBXO5, RMI2, CDC45, MAD2L2, RCC2, HASPIN, NUSAP1, AURKB, ZHX2, CCNB1, PSME1, RFC5, SKA1, TPX2, MCM2, ASF1B, UBE2CP4,
NCAPH, ORC1, CDCA4, CENPF, CDC20, PCNA, SKP2, RNASEH2A, SPAG5, AURKA, CKAP2L, FEN1, POLA2, DTYMK, CDK6, MGARP, KIF4A, CDCA3, VPS13D, HAUS8, FANCI, LSM2, TCF19, CDK2, CKAP2,
PLK1, LMNB2, TK1, DLEU1, CKS1B, GTSE1, CDC25C, RAD51, KIFC1, UBE2S, SEPHS1P1, TACC3, LRRC42, H1-5, WDR62, STX10, SLC9A4, CDKN2C, PKMYT1, RBMX, SPC25, FAM111A, HAUS4, MND1, DMC1,
STIL, CENPI, SPC24, GINS2, PRC1, BUB3, ERI2, NCAPD3, CENPH, TRAIP, RACGAP1, RTKN2, PABIR2, APOBEC3B, MVB12A, TROAP, BUD13, JMJD4, ALYREF, KIF23, KIF22, ZWINT, SMC4, MSH5, PPP1R35,
H2AZ2, TOP2A, CENPA, UBE2C, KIF11, SNRPB, KNL1, HYI, POLD1, CPSF1, TEDC2, HADH, GCDH, RAD54L, POC1A, PCBD2, KIF2C, CHCHD3, STOML2, CENPU, CDCA8, SKA3, TYMS, PIMREG, LRR1,
NCAPD2, LOC389842, RPLP0P2, MUTYH, GPT2, PKN3, AK2, DTL, KPNA2, CENPM, PRIM1, AKR7A3, MOB3B, MKI67, LOC727803, CDC25B, CDT1, RNASEH2B, ZSWIM5, CBX2, NDC80, H2AC13, ELP5, DEPDC1B, TOP1MT,
SYCE2, SNRPC, SNRPCP2, PHF19, UHRF1, GABPB1, CHAF1B, CPN2, LOC390282, LIG1, GSTZ1, BEST3, RPP25L, NBPF1, MIR1915HG, NRM, TFDP2, BIRC5, GLCCI1, RCC1, SHMT2, CDK1, ACOT11, SHKBP1, CCND2,
THOC6, PARPBP, NEK2, SAP30L, ANKHD1-EIF4EBP3, EZH2, FOXM1, HMGN2P46, CCNA2, ARHGEF39, TUBGCP3, CCNB2, DNA2, CPSF3, GUCY1B2, CEP55, H1-2, PPIE, MYBL1, CCNF, DCPS, DEPDC1, XRCC2, MTFR2, TOE1,
LMNB1, H2AC11, RRM2, EIF3F, SLC4A8, PLP2, ESPL1, PCBP2, ING1, SRSF9, SGO1, LMAN2, ARL4D, RPIA, CHEK2, JMJD6, SNRPA, CORO1C, H2AC20, GINS3, MXD3, E2F1, RFC3, COMMD4, NRF1,
SHMT1, TTF2, DCAF7, HMCES, NUF2, FANCA, PTTG2, NUDT1, BUB1, TDP1, DYNC2I2, PTTG3P, DBF4, SLC25A5P1, CDC6, IVD, EIF2D, HAUS7, SHCBP1, PTTG1, MCM10, HELT, ASH2L, NKPD1, HPDL,
DNMT1, NFATC3, ZNF367, CHEK1, RHPN1-AS1, CCNE2, RRM1, NDE1, MICB, HSPA2, HDAC1, HMGB3P27, RDM1, H2AX, BUB1B, CHEK2P2, MMS22L, SLC37A4, EXO1, HMGN2, TMEM106C, UBR7, SIVA1, ERCC6L, NUP205,
RRP7BP, POLDIP3, HNRNPKP3, HNRNPA1P60, HMGB3P1, FANCD2, FANCG, SLX1A, TEAD2, OSGEP, TRIP13, ZNF511, HES5, C8orf88, MCM3, DDB2, RFC2, DSN1, EXOSC8, PSRC1, HMGB3P6, SMARCE1, ADSL, C11orf96, CKS1BP6,
NOSIP, UNQ6494, CENPE, NCOA5, TRMT5, MRPL23, NIT1, JPT2, DDX11, MDK, NCAPH2, MCM5, DLGAP5, MRPS16, CEP131, DHX9, NASP, BCL7C, RHOA, SPDL1, TMEM39B, MTHFD1, MELK, BAG2, CDCA7,
LIMD1, C19orf48P, MAGOH, HMGB3P24, CDKN3, SLC25A5, EME1, CKS2, NELFE, H2AZ1, GEMIN4, HNRNPA1P12, IFT122, MRPL9, SAPCD2, CDCA2, TCEA2, UQCRC1, CERS2, DUS3L, MAD2L1, PAGR1, HMGN2P15, BIN3, S100PBP,
H2AC4, OIP5, RNASEH2C, RUMY4, MOCOS, EEF1DP3, MIR924HG, NCAPG2, CHTOP, KIF15, HSD17B10, CIP2A, AKR7L, MIS18A, SAP30, MCM7, H1-3, SUV39H1, EMC9, KIF20B, CEP43, PPP4R1, HAUS5, SNX1, PUF60,
KIF14, DHFR, GLA, STK24, GINS4, CLCC1, HNRNPD, ARHGEF1, RUVBL2, NUDT5, MMRN1, ACAA2, CENPL, CUTC, ASPM, DPPA4, MACIR, PSMC3, HMMR, TRIM59, TRERF1, LOC390705, KIF18A, IGF2BP1, TTK,
SNX5, OGFOD3, RPA1, NAA50, EEF1D, ACSF3, SH3BP4, PMF1, RAB8A, CENPV, H1-10, TEDC1, NNAT, CENPW, CDK4, ASCL1, ZNF207, RFC4, FLNA, RCC1L, AKT2, BLM, RANGRF, GPSM2, BORA,
MSI2, ACSM3, REEP4, UBE2T, ARL6IP4, PRMT5, SLC20A1, CDK5RAP2, PBK, MBIP, ST13P4, LOC81691, ESCO2, MACROH2A1, NELFCD, EIF4A3, GMCL1, IGFLR1, H4C13, ARHGAP17, LOC441722, POLA1, H2AC17, SNRNP200, TMSB4X,
USP41P, RAD51AP1, CHTF18, PID1, HMGB2, HNRNPF, DERL3, MRPL58, CLIC1, IDH2, MSI1, ATPAF1, HNRNPK, NEIL3, CACNG6, ING5, NPM1, FBXO17, KXD1, PPM1D, DLX2, LIN28A, ZNF691, DMAC2, RIMKLA,
TMEM131L, SFMBT1, ANP32E, NPM1P39, ZNF219, ANAPC1, ASRGL1, RANBP1, MRPL22, FGFR2, EPB41L4A-AS2, CDKN2A, APRT, PRELID3B, TOX3, LOC730101, FUZ, MIS18BP1, MPHOSPH9, H4C4, GNL1, GADD45G, CLGN, TLE6, IMPA2,
E2F2, TUBB4B, ITGB3BP, TRA2B, IST1, ZNF232, THAP7, ATAD2, PIH1D1, CDC7, CKB, CDC25A, RBM42, HMGB3, EIF2AK3, XRCC1, COPZ1, ASAP1, PROSER1, USP39, NUP188, SPR, GALK1, PRDX6, DARS2,
RNPEP, MCM4, OR11H6, DERA, RECQL4, PHKA2, AKAP8, PCK2, USP28, PHYHD1, MED18, SMIM10, SREBF1, RPA3, MEPCE, TP53I13, HNRNPA1P33, HERC5, POLQ, TBL2, RAN, APOBEC3D, RBM23, HMGB3P30, HNRNPA1P35,
CNPY3, MRPL11, PIF1, IQGAP3, TICRR, SZRD1, HNRNPA1, ECI1, FOXN4, SLC7A3, MCM8, PLIN2, ELAVL1, PPIH, KAT7, RRS1, H3C4, POLE2, H3C2, DPF2, ZNF438, H3C8, CSTF2, MRPL45P2, MFNG,
NTN4, GFRA3, LOC148709, HELLS, MCM6, SACS, PTBP1, RPEL1, SELENBP1, SARS2, TCEA3, UCKL1, BRCA1, CENPC, FAM162B, ST8SIA4, HAT1, HSPA1B, MGME1, SFR1, NUP37, MAP3K20, XPC, INO80C, WDR76,
SFTA3, LSM4, ORC6, BRIP1, MTCL1, FPGS, LOC649330, C21orf58, FBXO43, CCDC15, DCXR, HMGB1P16, MPST, FIRRM, DDIAS, RPS6KB2, FUNDC2, AKR7A2, SRRT, NUBP1, CMKLR2, DSCC1, TIMELESS, COL9A1, NUP62CL,
SOX1, DHODH, HIGD2A, MDC1, WRAP73, SGK3, CAD, RAB34, SLC2A4, MRPL51, CHAF1A, CCDC34, EMG1, XRCC6, RAD18, VAX1, PAICS, THG1L, DLL1, SPECC1, PPP2R3B, ACY1, ITGB1BP1, ZGRF1, CEP192,
TMEM18, H3C10, WDHD1, IMPDH2, PPCDC, PRTFDC1, DDOST, SSX2B, VRK3, NRARP, CEP41, KATNA1, PCNP, GAR1, GMNN, TMEM256, SMC2, FARS2, NME4, SEC23B, RNF130, INTS9, FZD5, CHCHD2, METTL25B,
KNTC1, DUT, TMEM123, OXA1L, HNRNPA0, MRPL14, H1-0, H4C2, SCRN2, PFN2, NONO, CREB3L4, E2F8, NMU, DNAJB6, RIBC2, SSRP1, AFG2A, PPP4C, ATAD5, LOC646903, TCF3, TRMO, PCLAF, DLX5,
PARP1, UBIAD1, RRP7A, EPHX2, DNAJC9, BTN3A2, NR1H2, CHST14, ZW10, PHB1, LAG3, TMEM45A, ZNF143, CHIC2, DLX1, AGA, HACL2, HROB, FUS, RBM10, GSX2, MRPL53, FANCL, HOMER3, EED,
MASTL, CEP83-DT, EML3, MBD6, GSX1, TMCO4, PCDHGB6, TRAF2, HSD17B8, CEMIP2, CKLF, GPKOW, PPP1CA, CCDC8, GPBP1L1, MED6, TIMP1, CIBAR2, LOC100288788, SDR39U1, NUTF2, APBB2, BANP, PDPN, RAD54B,
ANKHD1, ATPAF2, LIMS2, H3C3, ATRAID, FDX1, POTEM, H3C7, RBMS2, ITPRIPL1, H4C1, FKBPL, ANG, ARHGEF19, POLR2D, RALY, SLC39A4, PSMC3IP, RPS3, C14orf93, PPWD1, SZT2, NADK, CALCOCO2, BTN1A1,
FZD2, LOC100130331, POTEKP, SP1, TRIM56, ARL6IP6, LHX6, NUP85, TRMT112P6, ZNF581, EIF3G, PRDX2, ZNF732, ST13P18, H2AC16, LRGUK, ERLIN1, DRC8, FAHD2A, SNRPA1, TIPIN, H4C8, ATXN3, P3H1, TAC3,
MTG1, IL33, POP4, ELF2, ILF2, MPPED2, TRIM6, DZIP1L, HIRIP3, NOLC1, NAT9, MOB1A, EIF4E2, SOX2, NUP98, DNTTIP1, IFI44, FGF14-AS2, NUDT21, SEPHS1, UNG, AS3MT, TAF8, HMGB3P22, ANTXR1,
CCDC18, ACP6, BARD1, RPN2, MORN1, ZNF321P, NPSR1, EMP3, ECHDC2, SCAMP2, TRPT1, GCA, ZNRD2, HNRNPL, EXOSC3, CHCHD2P6, USP18, NUP62, PRPF3, CDC14B, VSIG10, CFAP20, CENPN, OSTCP2, CPNE1,
PRPF38A, ECT2, HDLBP, BTG3, WWTR1, ECHDC3, DET1, TUT4, ACTG1P4, CTNNAL1, TYMSOS, HNRNPA1L2, ARHGAP19, CEP152, MRM2, SLC43A3, ELL3, GRTP1, HMG20B, SEPTIN10, TRIOBP, ANAPC11, GEN1, POLD2, ST13P2,
ZNF22-AS1, GLRX5, TMA16, P2RX4, TPGS2, H1-1, CLIC4, ANXA2P1, STK17B, POLR1H, TMSB15A, SOX2-OT, SNRPD3, THOC5, CEP83, WDR4, FGD3, ABHD1, EFCAB3, EFS, RBM18, PPP1CC, SLFN11, ATPSCKMT, MED14,
ZFP57, ALDH16A1, MED4, INPP5B, LBR, NVL, RAVER1, ILKAP, SKIDA1, KANSL3, SOX6, ATL3, DOK1, PDGFD, LTA4H, CCDC134, DNAAF3, HMGB1P1, WEE1, RNASE4, COX14, POLR2J, H2BC3, NEMP2, LOC100129492,
CPXM1, TMEM218, SIN3A, C5orf34, WDR5, TGFB1I1, MYO3A, TONSL, NEMP1, SFPQ, H2AC7, STK11, RCCD1, PPP1R13L, GPN2, CCDC28A, EVC2, INCENP, SHLD1, NUP210, CNTROB, TMEM237, CAPN2, HIGD2B, ZNF397,
FAM117A, CPAP, DHX15, ANAPC15, RFWD3, EDEM2, DRG1, LOC729088, CEP76, PIM1, CHRAC1, H2AC19, OGG1, SLC34A2, DCBLD2, CERS5, INTS14, LSM5, CLEC2B, DLX6, LAS1L, HMGB1, TMEM253, SLC29A1, NAGA,
HFM1, C1orf56, NIPSNAP2, GPC6, ISCA2, UBE2I, MRPL17, MEST, TPM2, RGP1, UCP2, SGCE, LOC402644, TTC32, PPP2R5C, DDX27, GATC, GPR50-AS1, CDCA5, ABT1, EWSR1, MBD2, CHRNA5, FANCC, MSH6,
H2AC15, USP30, CASQ1, CRTC2, ZNF212, NOP53, OSTC, DECR1, ELP6, LMNA, RPS7, PMAIP1, SNX17, MZT1, HNRNPCL1, ABCC6, TACO1, LOC440181, EXOSC10, CGGBP1, SDHD, TGIF2, RBBP8, DKC1, HAAO,
HUNK, SPG7, OGFOD2, C18orf54, DIAPH3, CPSF4, LYAR, CNTRL, GHR, AGAP2-AS1, SGO2, SULT1C4, ZNF560, LITAF, CARD16, PCDHGB2, OR5D16, DEK, DHFR2, NUDCD2, LOC100418883, AMMECR1, AK3, APOBEC3C, LOC401127,
TREX1, CALHM2, PHF13, HNRNPA2B1, NEDD4L, DLEU2, DTX3L, ACADS, LOC401098, USP1, HNRNPH3, TARDBP, CENPK, TMEM238, TBC1D5, RPN1, MRPS9, LRRC37A17P, FBLN1, CIAO1, CBX4, ACADM, PNN, DDX42, MLH1,
ACP1, H2AB2, SRP68, COG2, PSMB2, LOC388849, ACTR1B, EMC3-AS1, DEDD, CEACAM22P, HDC, PTCH1, POGLUT3, BEND7, DNAJB1, RECK, H6PD, ZNF473, IKBIP, C16orf95, PHF10, FXR1, NDC1, METTL17, LOC342541,
SF3B5, RPS26, SMC1A, LOC399815, FLT3LG, APEX1, CSTF1, SOX21, SP3, H2BC11, SEC13, H4C6, MSL2, H2AC12, STK38, AK4, CENPQ, SKIC8, TJP2, GHRH, SPEN-AS1, ARHGEF40, RP2, MCMBP, SKA2,
PNRC2, MINDY1, LOC100270746, GSE1, LIPT2, P4HB, LOC440292, TTI2, SMO, TMED1, PLK4, XPO1, OR1D5, USP49, MAF1, WNT3A, FLJ37035, UQCC2, ODF2, ETNK1, SMARCA5, POLR2C, AAMDC, TMSB15B, MORC4,
PRIM2, FBLN5, NUP35, FUBP1, FDXR, MED28, PLPBP, TXNRD3, UNC119B, DHRS3, U2AF1, MAT2B, PCCB, LOC730183, CHCT1, LINC01560, LIMA1, PAXIP1, URB2, KCNIP2, THOC3, POU3F4, FBXW8, PSMB11, CLN6,
INTS8, RRP8, HINT2, CEP112, VRK1, ASAP2, SETD5, GMPS, LZTS2, ELOVL1, PYROXD2, TENT2, ATP11B, CEP20, APOM, HNRNPM, SLC25A35, SCYL3, NHSL2, DPYD, STAT3, CDC14C, MUM1, ATP1A1-AS1, TIAM1,
SERPINB6, FANCB, XRCC6P5, RFT1, CBX8, IMMP2L, ABAT, CARD17P, KAT8, TTI1, MED12, RNF26, ABCB11, CHD4, ZC3HAV1, JAM2, CHAMP1, QTRT2, HMGN1, RTL8A, SMPD4, UBXN1, DDX47, STARD9, PHGDH,
RNF114, EIF1P3, UBALD2, MCC, PDLIM3, LUC7L2, TIMM8B, CCNA1, EXOSC9, LOC728533, MEIOC, H2AC8, MAN2B1, STAG1, NR2E1, ZNF48, TYK2, LOC729313, AHCY, SAXO4, MTAP, AATF, ZIK1, JRK, SLX9,
PPIF, ELOA, BCOR, ZNF524, DHX8, ALKBH1, CNOT1, SNAPIN, ATG4D, GPX7, RBM39, ELP2, ASAP1-IT1, GLYATL2, ELOVL5, ST8SIA5, PDLIM7, SRSF6, RTP4, PMVK, LIN52, EFCAB12, NUP43, ENKD1, NBR1,
NUP107, H2AC21, UBTD2, H3P6, ABHD15, SLC25A43, SFRP2, NXN, UQCC3, DNAI1, NSMCE1, HAUS1, CLK2, TEKT1, STK39, DIABLO, YIF1A, CWF19L1, MED11, WDR18, CEP135, LOC124685, SRSF7, H4C9, SLC35H1,
STX16, SYNRG, PAIP2, BAZ1A, IP6K1, HNRNPH1, SLC9A3-OT1, KMT5A, MAP3K8, EHMT1, LOC391334, VPS26C, HES6, WRAP53, XKR7, H4C11, PANK4, ZSCAN5A, TSLP, ENO3, HLA-DPB1, ALG14, PRPF31, METTL3, HSD17B3,
PCDHB15, ENO4, MANEA, H2BC12, EDARADD, BRIX1, FAT1, FXYD3, PLOD3, VAMP3, ORAI1, AP3B1, SEPSECS, RBM14, LEPROTL1, FRAT1, CCDC61, NMNAT3, CYC1, CENATAC, CAPG, SLC35B4, SALL1, TMEM230, ZNF256,
TSEN54, LINC01551, KEAP1, MBOAT1, PLIN3, BSG, PIGU, SMTN, ST13P1, SMIM7, IFT25, LOC131055, THOC1, CEP70, GPC1, TRIM28, MYO1B, H4C12, CNNM3, CSNK2B, MKRN2, ARAP3, NSD2, BMP7, NTPCR,
HSPA4, PABPC4L, TMEM107, CWC25, SNHG1, CHAC2, DELE1, C1RL, UBR2, OSTCP1, TXNDC12, QPRT, INTS7, SFT2D2, WDR90, FAM111B, TBL3, MPDU1, NXT1, EIF3IP1, FAM171B, GUSB, LOC401777, SSNA1, NPPA,
BTN2A2, HMGCL, LIPG, SFXN2, SAPCD1, SPART-AS1, SEC11A, SCNN1B, TPP1, CYREN, WDR53, C1orf35, MAT2A, GPS2, GCN1, TANGO6, SLC18A2, SPIN4, AKNAD1, GSC, CHKB, USP40, RBP1, PCDHGB4, OTULIN,
ARX, ALDH7A1, EFNA4, MTA3, RTL10, FAF1, RND3, PDLIM1, HNRNPAB, POLH, GAD2, ANLN, H4C7, SLC1A5, OPLAH, RPGR, VEPH1, TPM4, KHNYN, NUDT8, CHCHD5, HNRNPLL, DONSON, PARP4, RILPL2,
POLD3, CDC42EP4, RPA2, TMCO6, DDX18, SRSF1, DRC10, ADH5, ZNF76, CLXN, NUAK2, TMEM255A, OBSL1, CLSPN, PRKAA1, NHLRC2, NCAPG, CCS, BRMS1, KRTAP9-3, CRKL, CNIH4, DPM3, CIMAP1C, SMU1,
TAF4, RECQL5, FLJ31715, CCDC121, SPOUT1, NES, RBP7, MRPL24, AAAS, TRIP10, PRSS22, AK7, PPP6R3, SNRNP40, PABIR3, HNRNPA3P1, HNRNPUL1, ABCG1, FMNL3, SMNDC1, NDUFA7, FBXO42, CFAP299, EIF4BP3, DPPA2,
RFX5, ACTMAP, RTTN, CRB1, TWSG1, TEX55, PRKD1, STK33, FIGNL1, CAPZB, PEF1, JAGN1, SERTAD1, COL1A2, NEDD1, NAXE, THOC2, ING3, RPL7A, TMEM35B, TMEM60, CKAP5, CIB1, ZNF558, PRPF19,
UNK, CEP95, PTGES3, TAF12, PYGL, C8orf33, FAH, CCNB1IP1, RUFY1, CTDSP2, DIAPH2, CSNK2A2, TRMT2B, EPHA4, UMAD1, RPL3P2, CBY1, FOXK2, CNOT11, NPC2, HNRNPA3, LIN9, HSPBAP1, CFAP300, PRMT3,
PPIAP31, LRRC23, COL2A1, WDR35, TMEM248, ZCCHC3, HSPB1, OSER1, DISP1, ARL2BP, ABRAXAS1, SLC38A2, SEC22A, MGMT, ARAF, MSRB1, TOB2P1, PLS3, MAZ, IQGAP1, BRAT1, CEP85, SRD5A2, CTR9, VIRMA,
ECRG4, SUGCT, EEF1AKMT2, FLJ38668, MRS2, SNAPC1, DENND6A, CEP57L1, G3BP1, LRRC71, FYCO1, RSRP1, FBXL12, TST, CDK5RAP3, FADS1, GABPA, CPQ, RGS22, SUV39H2, LOC728673, STAG2, NBR2, SNAPC3, TMEM231,
MRPL57, TNIP2, RPP30, DNAAF6, PIGN, RPUSD3, TNFRSF1A, H2BC9, RAE1, PATZ1, METTL23, MCPH1, MLEC, IPPK, TALDO1, HADHB, ISY1, RB1, MNS1, APOBEC3F, WHR1B, PRPS1L1, ACAD10, STK3, ANAPC10,
PHC2, PLAUR, CASP2, H2BC15, TMEM79, DCP1B, DPY19L4, TMX1, WWC3, ZNF618, PSMB3, MAGT1, CCDC71, BLOC1S5, RNF135
